Gene set: il6
Organism: Homo sapiens
Source: Harmonizome dataset GeneRIF Biological Term Annotations
Set type: biological term
Association: gene-biological term associations from literature-supported statements describing functions of genes
Measurement: association by literature curation
Interacting selectively and non-covalently with the interleukin-6 receptor. (Gene Ontology, GO_0005138)

Genes (576):
ABCB11, ABCC1, ABCC11, ABCC2, ABCG2, ACACB, ACE, ACE2, ADAMTS2, ADAMTS4, ADCY2, ADIPOQ, ADIPOR1, ADIPOR2, ADM, ADORA2B, ADRB2, AGER, AGT, AGTR1, AHR, AHSG, AIF1, AKT1, AKT2,
ALB, ALOX15, ALPL, ANO1, ANXA1, ANXA2, APEX1, APOE, APOH, AQP4, AR, ARMS2, ATF3, ATG16L1, ATM, B2M, BAK1, BAX, BCL2, BDNF, BGLAP, BIRC3, BMP4, BMP6, BMPR2,
BMX, BRMS1, BSG, BTG2, C1GALT1, C1QTNF1, C3, C4A, C5, CA9, CALCA, CAMP, CAPNS1, CASP1, CASR, CAST, CCL11, CCL18, CCL2, CCL20, CCL26, CCL3, CCL4, CCL5, CCN1,
CCN2, CCND1, CCR1, CCR7, CD14, CD33, CD37, CD38, CD40, CD40LG, CD44, CD46, CD80, CD83, CD86, CD8A, CDH1, CDKN1A, CEBPB, CEBPD, CES1, CES2, CFTR, CGA, CHEK2,
CHGA, CHGB, CHI3L1, CHIT1, CHRM3, CHUK, CIITA, CLDN2, CLEC7A, CLU, CNTF, COL1A1, COL2A1, COL4A1, CP, CPB2, CREB1, CRH, CRP, CSF1, CSF2, CSNK2A1, CST2, CTF1, CTSD,
CX3CL1, CX3CR1, CXCL1, CXCL10, CXCL11, CXCL12, CXCL6, CXCL8, CXCR1, CXCR2, CXCR4, CYLD, CYP19A1, CYP1A1, CYP3A4, DAB2, DCN, DDIT3, DDT, DEFB4A, DEFT1P2, DELEC1, DLK1, DLL1, DNMT1,
DPP3, DUOX1, DUOX2, DUSP1, EDN1, EGF, EGFR, EIF3E, ELAVL1, EPAS1, EPO, ERBB2, ESR1, ESR2, ETV3, F10, F2, F2R, F2RL1, F2RL3, F3, F7, FABP2, FAS, FASLG,
FASN, FCER2, FGA, FGB, FGG, FGL1, FN1, FOLH1, FOXA2, FOXO1, FOXO3, FOXP3, FSCN1, FTH1, FTL, FUS, GADD45G, GBF1, GCG, GDF15, GFER, GGT1, GH1, GHRL, GLI2,
GNA12, GNAS, GNE, GPI, GPT2, GPX3, GREM1, GRM3, GRN, GSK3B, GSTM1, GSTP1, GUCY1A1, H3-4, HAMP, HCK, HDAC1, HGF, HIF1A, HLA-DRA, HLA-G, HMGB1, HMGCR, HMOX1, HNF1A,
HNRNPA1, HNRNPD, HOTAIR, HOXB13, HOXB5, HP, HRH1, HSF1, HSP90AA1, HSPA1A, HSPA1B, HSPB1, HSPD1, ICAM1, IDO1, IFNA1, IFNA2, IFNB1, IFNE, IFNG, IFNL3, IGF1, IGF1R, IGF2, IGFBP2,
IGFBP5, IGHE, IKBKB, IL10, IL10RA, IL11, IL12A, IL12B, IL12RB2, IL13, IL13RA2, IL15, IL17A, IL17D, IL17F, IL17RA, IL17RC, IL18, IL1A, IL1B, IL1R1, IL1RN, IL2, IL20, IL21,
IL23A, IL23R, IL24, IL27, IL2RA, IL3, IL32, IL33, IL33R, IL36A, IL36RN, IL4, IL5, IL6, IL6R, IL6ST, IL7, IL7R, ILK, ING4, INS, IRAK4, IRF1, IRF5, IRF9,
IRS2, ITGAV, ITGB5, JAG1, JAG2, JAK1, JAK2, JUN, KCNK2, KCNN4, KDR, KHSRP, KIR2DL4, KIT, KITLG, KLK3, KNG1, KRT7, LBP, LCAT, LCN2, LEP, LEPQTL1, LEPR, LGALS2,
LGALS4, LIF, LILRB1, LILRB2, LIN28A, LOXL2, LPA, LTA, LTB, LYN, LYNX1, LYZ, MAGEC2, MAOA, MAP1S, MAP2K1, MAP2K2, MAP3K5, MAP3K7, MAPK1, MAPK14, MAPK3, MAPK8, MATN3, MBL2,
MCL1, MDK, MFN1, MFN2, MIF, MIR124-1, MIR146A, MIR146B, MIR149, MIR181B1, MIR187, MIR19A, MIR21, MIR26A1, MIR370, MIR98, MIRLET7A1, MMP1, MMP13, MMP2, MMP3, MMP8, MMP9, MOK, MPO,
MSR1, MT2A, MTHFR, MTNR1B, MUC1, MUC16, MUC4, MUTYH, MYC, MYD88, NAMPT, NBN, NCOA1, NCOA2, NCOA5, NEU3, NEWENTRY, NFE2L2, NFKB1, NFKBIA, NFKBIZ, NGF, NLRP3, NLRP7, NME1,
NOD1, NOD2, NOS3, NOTCH3, NOX4, NPPB, NR1D1, NR3C1, OPRM1, OR51E2, OSM, OSMR, OXT, OXTR, P2RX7, P2RY11, P2RY2, P4HA1, PAEP, PARP1, PDCD1, PDGFA, PDPN, PEBP1, PGR,
PIK3CA, PIK3CD, PIK3CG, PIM1, PIM2, PLA2G2A, PLA2G2D, PLAT, PLAU, PML, POMC, PON1, PPARA, PPARG, PPIA, PRKAA1, PRKAB1, PRKACA, PRKCA, PRKCE, PRKCI, PRKG1, PRKN, PRL, PROCR,
PROS1, PROZ, PTEN, PTGER2, PTGS2, PTH1R, PTHLH, PTP4A3, PTPRC, PTX3, RAB7B, RAC1, RAG1, RAG2, RAPGEF3, RBM8A, RBP4, RC3H1, REG1A, REG1B, RELA, RETN, RHOC, RYR1, S100A8,
S100A9, S100B, S1PR1, SAA1, SAA@, SELE, SELP, SELPLG, SEMG1, SERPINA1, SERPINA3, SERPINB2, SERPINB4, SERPINB5, SERPINE1, SIRT1, SLC30A10, SLC38A2, SLC39A14, SLC39A4, SLC6A4, SLURP1, SMAD2, SMAD3, SMAD4,
SMPD1, SNCA, SOCS1, SOCS3, SOD2, SOX2, SP1, SP3, SPP1, SQSTM1, SRC, ST18, ST2, ST6GALNAC2, ST8SIA1, STAT1, STAT3, STAT5B, STC1, STK11, SYK, TAC1, TBXA2R, TERT, TET2,
TGFB1, TGFBR1, THBS1, THNSL2, THPO, TICAM2, TIMP1, TIMP3, TIRAP, TLN1, TLR2, TLR3, TLR4, TLR6, TLR7, TLR8, TLR9, TNF, TNFAIP3, TNFRSF11A, TNFRSF11B, TNFRSF1A, TNFRSF1B, TNFSF11, TNFSF12,
TNFSF13B, TP53, TPO, TPSAB1, TRA, TRIM63, TRPM2, TRPM8, TSHB, TUT4, TWIST1, TXN, UCP2, VCAM1, VEGFA, VIP, VKORC1, VWA1, XBP1, XIAP, XRCC5, XRCC6, ZAP70, ZBTB16, ZC3H12A,
ZFP36
